# adenylate cyclase-inhibiting dopamine receptor signaling pathway

Organism: Caenorhabditis elegans
Source: Gene Ontology annotations
Aspect: biological process
Evidence codes: IDA direct assay

An adenylate cyclase-inhibiting G protein-coupled receptor signaling pathway initiated by dopamine binding to its receptor, and ending with the regulation of a downstream cellular process.

Genes annotated directly (1):
- dop-3 (Dopamine receptor 3): involved in, IDA PMID:16001968

Identifier: GO:0007195
Synonyms: dopamine receptor, adenylate cyclase inhibiting pathway; dopamine receptor, adenylyl cyclase inhibiting pathway; inhibition of adenylate cyclase activity by dopamine receptor signalling pathway
Parent terms: is a adenylate cyclase-inhibiting G protein-coupled receptor signaling pathway; is a G protein-coupled dopamine receptor signaling pathway
